Organism: Mus musculus
Source: Gene Ontology annotations
Aspect: biological process
Evidence codes: ISS sequence or structural similarity

Genes annotated directly (1):
- Stag3 (STAG3 cohesin complex component): acts upstream of or within, ISS PMID:10698974

GO term: male meiosis sister chromatid cohesion
The joining of the sister chromatids of a replicated chromosome along the entire length of the chromosome that occurs during meiosis in a male.
Identifier: GO:0007065
Parent terms: is a meiotic sister chromatid cohesion
